microRNA set: positive regulation of cell junction assembly (GO:1901890)
Species: Mus musculus
Database: miEAA, GO Annotations indirect mature

microRNAs (1):
- mmu-miR-680
